Gene set: abnormal liver glycogen level
Species: Mus musculus (genes given as human orthologs)
Database: Harmonizome dataset MPO Gene-Phenotype Associations
Description: abnormal concentration of a readily converted carbohydrate reserve in liver (Mammalian Phenotype Ontology, MP_0012777)
Link: http://www.informatics.jax.org/searches/Phat.cgi?id=MP:0012777
Set type: phenotype
Association: gene-phenotype associations from phenotyping studies of knockout mice
Measurement: association by various assays depending on phenotype

Genes (25):
ACTA1, BCS1L, CAV1, CTHRC1, DNAJC15, EPM2AIP1, FABP3, FGF21, FNIP1, GBE1, GSK3A, GYS2, IL6ST, KLF15, MAN2C1, MARK3, MIR122, MLXIPL, NCOR1, NHLRC1, OPA3, OSMR, PLAU, PRKAB2, SCG5
